Organism: Homo sapiens
Source: Gene Ontology annotations
Aspect: cellular component
Evidence codes: IDA direct assay; IPI physical interaction

Genes annotated directly (2):
- LDLR (low density lipoprotein receptor): part of, IDA PMID:22081141; IPI PMID:22081141; IDA PMID:22848640
- PCSK9 (proprotein convertase subtilisin/kexin type 9): part of, IDA PMID:22081141; IPI PMID:22081141; IDA PMID:22848640

GO term: PCSK9-LDLR complex
A protein complex consisting of the serine protease PCSK9 (proprotein convertase subtilisin/kexin-9) and a low-density lipoprotein receptor (LDLR). Interaction typically occurs through the epidermal growth factor-like repeat A (EGF-A) domain of the LDLR, and complex formation promotes degradation of the LDLR through the endosome/lysosome pathway.
Identifier: GO:1990666
Synonyms: PCSK9.LDLR complex; PCSK9/LDL-R complex; PCSK9:low-density lipoprotein receptor complex
Parent terms: is a protein-containing complex
